GNL3 (Homo sapiens): relations recorded in curated interaction databases

GNL3 interacts with ACADVL (BioGRID) [PMID 35271311]; ACE2 (BioGRID) [PMID 36057605]; ADARB1 (BioGRID) [PMID 33961781]; AGO1 (IntAct) [PMID 17932509]; AGO2 (IntAct) [PMID 17932509, 24550003]; ANLN (BioGRID) [PMID 31586073]; APEX1 (BioGRID) [PMID 34079125]; AR (BioGRID) [PMID 35785414]; ARGLU1 (BioGRID) [PMID 35271311]; ASCC2 (IntAct/BioGRID/HPRD) [PMID 16169070]; ATF1 (BioGRID) [PMID 29884807]; ATG13 (BioGRID) [PMID 35271311]; AURKAIP1 (IntAct/BioGRID) [PMID 29568061]; AXL (IntAct/BioGRID) [PMID 35384245]; BAP1 (BioGRID) [PMID 35446349]; BCCIP (BioGRID) [PMID 22939629]; BIN1 (IntAct) [PMID 31413325]; BIRC3 (BioGRID) [PMID 30948266]; BOP1 (BioGRID) [PMID 22939629]; BRD1 (BioGRID) [PMID 31753913]; BRD2 (BioGRID) [PMID 31753913]; BRD4 (BioGRID) [PMID 30554943, 32416067]; BRD7 (BioGRID) [PMID 30940648]; BRD8 (BioGRID) [PMID 31753913]; C1QBP (BioGRID) [PMID 32877691].
GNL3 interacts with CALCOCO2 (BioGRID) [PMID 33545068]; CAND1 (IntAct/BioGRID) [PMID 21145461]; CANX (IntAct/BioGRID) [PMID 29568061]; CAPRIN1 (BioGRID) [PMID 35271311]; CAPZB (BioGRID) [PMID 35271311]; CBX6 (IntAct/BioGRID) [PMID 21282530, 33961781]; CCNF (BioGRID) [PMID 33729478]; CDC34 (BioGRID) [PMID 29564676]; CDKN1B (BioGRID) [PMID 27998760]; CDKN2A (BioGRID) [PMID 24769896]; CEBPZ (BioGRID) [PMID 33961781]; CEP19 (IntAct/BioGRID) [PMID 26638075, 32296183]; CFTR (IntAct) [PMID 36012204]; CHD3 (BioGRID) [PMID 28977666]; CHD4 (BioGRID) [PMID 28977666]; CHERP (BioGRID) [PMID 35271311]; CHMP4C (BioGRID) [PMID 31586073]; CIAO1 (IntAct) [PMID 17353931]; CIT (BioGRID) [PMID 31586073]; COPS5 (IntAct/BioGRID) [PMID 21145461]; CTCF (BioGRID) [PMID 35271311]; CUL1 (IntAct/BioGRID) [PMID 21145461]; CUL3 (IntAct/BioGRID) [PMID 21145461, 35563538]; CUL4B (BioGRID) [PMID 30945288]; CUL7 (BioGRID) [PMID 24711643, 31343991].
GNL3 interacts with CWF19L2 (BioGRID) [PMID 35271311]; DCAF13 (BioGRID) [PMID 29499938]; DCAF4 (BioGRID) [PMID 37689310]; DDRGK1 (BioGRID) [PMID 32807901]; DDX18 (IntAct/BioGRID) [PMID 30021884]; DDX23 (BioGRID) [PMID 34079125]; DDX24 (BioGRID) [PMID 26344197]; DDX3X (BioGRID) [PMID 34445801]; DDX6 (BioGRID) [PMID 35271311]; DIDO1 (BioGRID) [PMID 22939629]; DIPK2A (IntAct) [PMID 29666759]; DKC1 (BioGRID) [PMID 26344197]; DLST (IntAct/BioGRID) [PMID 29128334]; DNAJC2 (BioGRID) [PMID 33957083, 35271311]; DOT1L (BioGRID) [PMID 20431927]; DRG1 (BioGRID) [PMID 35271311]; DYNLT1 (BioGRID) [PMID 28718761]; DYSF (IntAct/BioGRID) [PMID 23414517]; E2F4 (BioGRID) [PMID 35253629]; EBNA1BP2 (BioGRID) [PMID 22939629]; EED (BioGRID) [PMID 24457600]; EFTUD2 (BioGRID) [PMID 28515276]; EIF2AK2 (IntAct/BioGRID) [PMID 21903422]; EIF2S3 (BioGRID) [PMID 35271311]; EIF3E (IntAct/BioGRID) [PMID 26496610].
GNL3 interacts with EIF4A3 (BioGRID) [PMID 22939629]; EIF6 (BioGRID) [PMID 22939629]; ELF3 (IntAct/BioGRID) [PMID 35140242]; EMC9 (BioGRID) [PMID 35271311]; EP300 (BioGRID) [PMID 33742100]; EPHA1 (IntAct/BioGRID) [PMID 35384245]; ESR1 (IntAct/BioGRID) [PMID 21182205, 31527615]; ESR2 (IntAct) [PMID 21182203]; FANCD2 (BioGRID) [PMID 31180492]; FBL (IntAct/BioGRID) [PMID 22939629, 29568061]; FBXO7 (BioGRID) [PMID 27503909]; FBXW7 (BioGRID) [PMID 33658012]; FLT3 (IntAct/BioGRID) [PMID 35384245]; FSCN1 (BioGRID) [PMID 31298480]; FTSJ3 (BioGRID) [PMID 22939629]; FUS (BioGRID) [PMID 29884807]; FZR1 (BioGRID) [PMID 33306668]; G3BP1 (BioGRID) [PMID 35271311]; G3BP2 (BioGRID) [PMID 35271311]; GABARAP (IntAct) [PMID 20562859]; GRB7 (BioGRID) [PMID 34718347]; GRSF1 (BioGRID) [PMID 32877691]; GSPT1 (BioGRID) [PMID 35271311]; H1-1 (BioGRID) [PMID 33961781]; H2AB2 (BioGRID) [PMID 33961781].
GNL3 interacts with H2AB3 (BioGRID) [PMID 33961781]; H3-3A (BioGRID) [PMID 36089195]; H3-3B (BioGRID) [PMID 36089195]; H3C1 (IntAct/BioGRID) [PMID 29568061]; H3C10 (IntAct/BioGRID) [PMID 29568061]; H3C11 (IntAct/BioGRID) [PMID 29568061]; H3C12 (IntAct/BioGRID) [PMID 29568061]; H3C2 (IntAct/BioGRID) [PMID 29568061]; H3C3 (IntAct/BioGRID) [PMID 29568061]; H3C4 (IntAct/BioGRID) [PMID 29568061]; H3C6 (IntAct/BioGRID) [PMID 29568061]; H3C7 (IntAct/BioGRID) [PMID 29568061]; H3C8 (IntAct/BioGRID) [PMID 29568061]; H4C1 (BioGRID) [PMID 30804502]; H4C11 (BioGRID) [PMID 30804502]; H4C12 (BioGRID) [PMID 30804502]; H4C13 (BioGRID) [PMID 30804502]; H4C14 (BioGRID) [PMID 30804502]; H4C15 (BioGRID) [PMID 30804502]; H4C16 (BioGRID) [PMID 30804502]; H4C2 (BioGRID) [PMID 30804502]; H4C3 (BioGRID) [PMID 30804502]; H4C4 (BioGRID) [PMID 30804502]; H4C5 (BioGRID) [PMID 30804502]; H4C6 (BioGRID) [PMID 30804502].
GNL3 interacts with H4C8 (BioGRID) [PMID 30804502]; H4C9 (BioGRID) [PMID 30804502]; HDGF (IntAct/BioGRID) [PMID 21907836]; HDLBP (BioGRID) [PMID 36244648]; HEXIM1 (BioGRID) [PMID 29845934]; HIF1A (BioGRID) [PMID 27320910]; HMGB1 (IntAct/BioGRID) [PMID 29721183]; HMGB2 (BioGRID) [PMID 35271311]; HNF4A (BIND) [PMID 14988562]; HNRNPL (BioGRID) [PMID 28611215]; HNRNPU (IntAct/BioGRID) [PMID 26496610]; IFI16 (IntAct/BioGRID) [PMID 25665578, 25693804, 31665637]; ILF3 (BioGRID) [PMID 35271311]; ING4 (BioGRID) [PMID 31754246]; INO80B (BioGRID) [PMID 28561026]; IPO5 (BioGRID) [PMID 35271311]; ISG15 (BioGRID) [PMID 33024031]; ITFG1 (BioGRID) [PMID 25437307]; ITPR3 (BioGRID) [PMID 35271311]; JUN (IntAct) [PMID 25609649]; KCTD10 (BioGRID) [PMID 31280863]; KIF14 (BioGRID) [PMID 31586073]; KIF20A (BioGRID) [PMID 31586073]; KIF23 (BioGRID) [PMID 31586073]; KLF12 (IntAct/BioGRID) [PMID 35140242].
GNL3 interacts with KLF15 (IntAct/BioGRID) [PMID 35140242]; KLF16 (IntAct/BioGRID) [PMID 35140242]; KRR1 (BioGRID) [PMID 26344197]; LARP7 (BioGRID) [PMID 26725010, 29845934]; LGALS9 (BioGRID) [PMID 31995728]; LIN28A (IntAct) [PMID 34816099]; LMNA (IntAct/BioGRID) [PMID 29568061]; LYAR (IntAct) [PMID 17353931]; MAFB (BioGRID) [PMID 31822558]; MAP2K1 (IntAct/BioGRID) [PMID 31980649]; MAP3K13 (BioGRID) [PMID 31186535]; MAP3K14 (IntAct/BioGRID) [PMID 31980649]; MAST1 (IntAct/BioGRID) [PMID 32707033]; MAX (BIND) [PMID 12808131]; MDM2 (IntAct/BioGRID) [PMID 18426907, 19033382, 21132010, 24769896]; MECOM (BioGRID) [PMID 30462309]; METAP2 (BioGRID) [PMID 35271311]; METTL14 (BioGRID) [PMID 36597993]; METTL3 (IntAct/BioGRID) [PMID 29507755]; MKI67 (IntAct/BioGRID) [PMID 26949251]; MNDA (IntAct/BioGRID) [PMID 25665578]; MPG (BioGRID) [PMID 23537643]; MRPL13 (BioGRID) [PMID 33961781]; MRPL15 (BioGRID) [PMID 33961781]; MRPL16 (BioGRID) [PMID 33961781].
GNL3 interacts with MRPL17 (BioGRID) [PMID 33961781]; MRPL27 (BioGRID) [PMID 33961781]; MRPL28 (BioGRID) [PMID 33961781]; MRPL30 (BioGRID) [PMID 33961781]; MRPL32 (BioGRID) [PMID 33961781]; MRPL39 (BioGRID) [PMID 33961781]; MRPL42 (BioGRID) [PMID 33961781]; MRPL51 (BioGRID) [PMID 33961781]; MRPL57 (BioGRID) [PMID 33961781]; MRPL9 (BioGRID) [PMID 33961781]; MRPS30 (BioGRID) [PMID 33961781]; MST1R (IntAct/BioGRID) [PMID 35384245]; MTF1 (BioGRID) [PMID 28416769]; MYC (IntAct/BioGRID) [PMID 17353931, 29467282, 30415952, 35013218, 36424410]; MYCN (BioGRID) [PMID 35013218]; NAA40 (BioGRID) [PMID 33916271]; NCAPH (BioGRID) [PMID 35271311]; NCBP2 (IntAct) [PMID 32960270]; NCL (BioGRID) [PMID 27049334]; NDN (IntAct/BioGRID) [PMID 32529326]; NEIL1 (BioGRID) [PMID 33961781]; NFX1 (BioGRID) [PMID 31059266]; NIFK (BioGRID) [PMID 22939629, 34079125]; NLE1 (BioGRID) [PMID 33961781, 37689310]; NOP2 (BioGRID) [PMID 22939629].
GNL3 interacts with NOP56 (IntAct/BioGRID) [PMID 12777385, 22939629, 26344197, 26496610, 34079125]; NOP58 (BioGRID) [PMID 22939629]; NPM1 (IntAct/BioGRID) [PMID 18448670, 26496610]; NR2C2 (BioGRID) [PMID 30463901]; NR2F6 (IntAct) [PMID 20195357]; NTRK1 (BioGRID) [PMID 25921289]; NUDCD2 (BioGRID) [PMID 32665550]; NUP43 (BioGRID) [PMID 37689310]; OAS3 (IntAct/BioGRID) [PMID 21903422]; OBSL1 (BioGRID) [PMID 24711643]; OCIAD1 (BioGRID) [PMID 32877691, 33961781]; OGT (BioGRID) [PMID 32994395]; PAGE4 (BioGRID) [PMID 32698014]; PANX1 (BioGRID) [PMID 34079125]; PARP1 (BioGRID) [PMID 34079125]; PCBP1 (BioGRID) [PMID 27684187]; PDHA1 (IntAct/BioGRID) [PMID 29128334]; PDZD8 (BioGRID) [PMID 35271311]; PES1 (BioGRID) [PMID 26344197]; PHB1 (BioGRID) [PMID 27025967]; PHLDA3 (IntAct) [PMID 17353931]; PIH1D1 (BioGRID) [PMID 28515276]; POLR1G (BioGRID) [PMID 34079125]; PPAN (IntAct/BioGRID) [PMID 28514442]; PPARG (BioGRID) [PMID 30699358].
GNL3 interacts with PPP1CC (BioGRID) [PMID 30344098]; PPP2R5A (IntAct/BioGRID/HPRD) [PMID 16097049]; PRC1 (BioGRID) [PMID 31586073]; PRDM15 (BioGRID) [PMID 33961781]; PRDM16 (BioGRID) [PMID 30462309]; PRKAR1A (IntAct/BioGRID) [PMID 31980649]; PRKN (BioGRID) [PMID 32929329, 35256949, 35509820]; PRKRA (BioGRID) [PMID 33961781]; PRMT1 (BioGRID) [PMID 34728620]; PSPC1 (BioGRID) [PMID 35271311]; PSTPIP1 (IntAct) [PMID 17353931]; PTEN (BioGRID) [PMID 31685992]; PUM3 (BioGRID) [PMID 26344197]; RAB5A (IntAct/BioGRID) [PMID 29568061]; RACK1 (BioGRID) [PMID 35271311]; RAF1 (BioGRID) [PMID 36244648]; RANBP9 (BioGRID) [PMID 35833506]; RARA (BioGRID) [PMID 18448670, 26496610]; RBBP4 (BioGRID) [PMID 26344197]; RBBP7 (BioGRID) [PMID 26344197]; RBM17 (BioGRID) [PMID 35271311]; RBM34 (BioGRID) [PMID 33961781]; RBM39 (BioGRID) [PMID 28302793]; RBM42 (BioGRID) [PMID 35271311]; RBM8A (BioGRID) [PMID 35271311].
GNL3 interacts with RBMX2 (BioGRID) [PMID 35271311]; RC3H1 (BioGRID) [PMID 30209976]; RC3H2 (BioGRID) [PMID 30209976]; RCHY1 (BioGRID) [PMID 34091597]; RECQL4 (BioGRID) [PMID 29229926]; RIOK1 (BioGRID) [PMID 21081503]; RNF113A (BioGRID) [PMID 35819319]; RNF2 (BioGRID) [PMID 24457600]; RNPS1 (BioGRID) [PMID 22939629]; RPL10 (IntAct/BioGRID) [PMID 26496610]; RPL11 (BioGRID) [PMID 22939629, 35271311]; RPL13 (BioGRID) [PMID 33961781]; RPL14 (BioGRID) [PMID 26344197]; RPL15 (BioGRID) [PMID 22939629]; RPL18 (IntAct/BioGRID) [PMID 28514442]; RPL18A (BioGRID) [PMID 22939629]; RPL19 (BioGRID) [PMID 22939629, 35271311]; RPL23 (BioGRID) [PMID 22939629, 26344197]; RPL31 (BioGRID) [PMID 34079125]; RPL36AL (BioGRID) [PMID 33961781]; RPL37A (BioGRID) [PMID 22939629]; RPL4 (BioGRID) [PMID 22939629, 35271311]; RPL5 (BioGRID) [PMID 22939629, 35271311]; RPL6 (BioGRID) [PMID 22939629]; RPL7 (BioGRID) [PMID 22939629, 26344197].
GNL3 interacts with RPLP0P6 (BioGRID) [PMID 22939629]; RPS14 (BioGRID) [PMID 22939629]; RPS15A (BioGRID) [PMID 22939629, 26344197]; RPS16 (BioGRID) [PMID 35271311]; RPS24 (BioGRID) [PMID 22939629, 34079125]; RPS3 (BioGRID) [PMID 22939629]; RPS4X (BioGRID) [PMID 22939629, 26344197]; RPS5 (BioGRID) [PMID 22939629, 26344197]; RPS6 (IntAct/BioGRID) [PMID 22939629, 29568061, 34079125]; RPS7 (BioGRID) [PMID 22939629]; RPS8 (BioGRID) [PMID 22939629]; RRP1B (IntAct) [PMID 20926688]; RRP7A (BioGRID) [PMID 22939629]; RRS1 (BioGRID) [PMID 22939629]; RSRC1 (BioGRID) [PMID 35271311]; RYBP (IntAct) [PMID 34316702]; SCARNA22 (BioGRID) [PMID 22751105]; SEC61B (BioGRID) [PMID 35271311]; SIRT7 (BioGRID) [PMID 22586326]; SMC5 (IntAct) [PMID 36373674]; SMNDC1 (IntAct) [PMID 17353931]; SNAI1 (BioGRID) [PMID 29331416]; SNIP1 (BioGRID) [PMID 30404004]; SNRNP40 (BioGRID) [PMID 37689310]; SNRNP70 (BioGRID) [PMID 29802200].
GNL3 interacts with SNU13 (BioGRID) [PMID 22939629]; SOX15 (IntAct/BioGRID) [PMID 35140242]; SOX2 (IntAct/BioGRID) [PMID 34732716, 35140242]; SP1 (IntAct/BioGRID) [PMID 35140242]; SP100 (BioGRID) [PMID 31753913]; SP110 (BioGRID) [PMID 31753913]; SRP19 (BioGRID) [PMID 35271311]; SRP68 (BioGRID) [PMID 35271311]; SRP72 (BioGRID) [PMID 35271311]; SRP9 (BioGRID) [PMID 35271311]; SRPK3 (IntAct/BioGRID) [PMID 23602568]; SRSF1 (IntAct) [PMID 19116412]; SRSF6 (BioGRID) [PMID 35271311]; SSRP1 (BioGRID) [PMID 35271311]; STAT3 (IntAct/BioGRID) [PMID 21988832]; STAU1 (BioGRID) [PMID 30948266]; STAU2 (BioGRID) [PMID 33961781]; STIP1 (BioGRID) [PMID 33239621]; SUB1 (BioGRID) [PMID 35271311]; SUPT16H (BioGRID) [PMID 35271311]; SURF6 (BioGRID) [PMID 33961781]; SYK (IntAct/BioGRID) [PMID 32707033]; TAF1 (BIND/BioGRID) [PMID 12808131, 31753913]; TARDBP (BioGRID) [PMID 20020773]; TERF1 (BioGRID) [PMID 17000763, 19487455].
GNL3 interacts with TERT (IntAct) [PMID 24550003]; TEX10 (BioGRID) [PMID 26344197]; TGOLN2 (IntAct/BioGRID) [PMID 29568061]; TIPARP (BioGRID) [PMID 35439318]; TLE2 (BioGRID) [PMID 37689310]; TLX2 (IntAct/BioGRID) [PMID 35140242]; TMEM192 (BioGRID) [PMID 33545068]; TNFRSF1B (BioGRID) [PMID 33961781]; TP53 (IntAct/BioGRID/HPRD) [PMID 12464630, 19033382]; TRIM25 (BioGRID) [PMID 29117863]; TRIM31 (BioGRID) [PMID 34650049]; TRIM66 (BioGRID) [PMID 31753913]; TRIM67 (BioGRID) [PMID 36215168]; TRIP12 (BioGRID) [PMID 24769896]; TSC22D1 (IntAct) [PMID 34681573]; U2SURP (BioGRID) [PMID 35271311]; UBE2O (BioGRID) [PMID 36273042]; UFL1 (BioGRID) [PMID 32807901]; USP14 (BioGRID) [PMID 30425250]; USP7 (BioGRID) [PMID 36243803]; WDR5 (BioGRID) [PMID 33022573]; WEE2-AS1 (BioGRID) [PMID 36168628]; WRAP73 (IntAct) [PMID 17353931]; WWP2 (BioGRID) [PMID 31048545]; YBX1 (IntAct) [PMID 25497084].
GNL3 interacts with ZBTB2 (BioGRID) [PMID 33301849]; ZC3H18 (BioGRID) [PMID 29298432]; ZEB1 (BioGRID) [PMID 34462429]; ZNF121 (BioGRID) [PMID 33961781]; ZNF317 (BioGRID) [PMID 33961781]; ZNF330 (BioGRID) [PMID 34079125]; ZNF624 (BioGRID) [PMID 33961781]; ZNF746 (BioGRID) [PMID 25315684]; ZRANB1 (BioGRID) [PMID 35944360].
GNL3 is in a complex with ACTA2 (CORUM) [PMID 12777385]; ACTG2 (CORUM) [PMID 12777385]; BRIX1 (CORUM) [PMID 12777385]; DDX21 (CORUM) [PMID 12777385]; DHX9 (CORUM) [PMID 12777385]; EBNA1BP2 (CORUM) [PMID 12777385]; EEF1A1 (CORUM) [PMID 12777385]; EEF2 (CORUM) [PMID 12777385]; FBL (CORUM) [PMID 12777385]; H1-10 (CORUM) [PMID 12777385]; H1-3 (CORUM) [PMID 12777385]; H2BC14 (CORUM) [PMID 12777385]; HNRNPA1 (CORUM) [PMID 12777385]; HNRNPM (CORUM) [PMID 12777385]; HNRNPU (CORUM) [PMID 12777385]; IGF2BP1 (CORUM) [PMID 12777385]; ILF2 (CORUM) [PMID 12777385]; ILF3 (CORUM) [PMID 12777385]; LUC7L2 (CORUM) [PMID 12777385]; LYAR (CORUM) [PMID 12777385]; MYBBP1A (CORUM) [PMID 12777385]; NAP1L1 (CORUM) [PMID 12777385]; NCL (CORUM) [PMID 12777385]; NOLC1 (CORUM) [PMID 12777385]; NOP56 (CORUM) [PMID 12777385].
GNL3 is in a complex with NOP58 (CORUM) [PMID 12777385]; NPM1 (CORUM) [PMID 12777385]; PWP1 (CORUM) [PMID 12777385]; RBM28 (CORUM) [PMID 12777385]; RPL10 (CORUM) [PMID 12777385]; RPL10A (CORUM) [PMID 12777385]; RPL11 (CORUM) [PMID 12777385]; RPL12 (CORUM) [PMID 12777385]; RPL13 (CORUM) [PMID 12777385]; RPL13A (CORUM) [PMID 12777385]; RPL14 (CORUM) [PMID 12777385]; RPL15 (CORUM) [PMID 12777385]; RPL17 (CORUM) [PMID 12777385]; RPL18 (CORUM) [PMID 12777385]; RPL18A (CORUM) [PMID 12777385]; RPL19 (CORUM) [PMID 12777385]; RPL21 (CORUM) [PMID 12777385]; RPL22 (CORUM) [PMID 12777385]; RPL23 (CORUM) [PMID 12777385]; RPL23A (CORUM) [PMID 12777385]; RPL24 (CORUM) [PMID 12777385]; RPL26 (CORUM) [PMID 12777385]; RPL27 (CORUM) [PMID 12777385]; RPL27A (CORUM) [PMID 12777385]; RPL28 (CORUM) [PMID 12777385].
GNL3 is in a complex with RPL29 (CORUM) [PMID 12777385]; RPL3 (CORUM) [PMID 12777385]; RPL30 (CORUM) [PMID 12777385]; RPL31 (CORUM) [PMID 12777385]; RPL32 (CORUM) [PMID 12777385]; RPL35 (CORUM) [PMID 12777385]; RPL35A (CORUM) [PMID 12777385]; RPL36 (CORUM) [PMID 12777385]; RPL36A (CORUM) [PMID 12777385]; RPL37A (CORUM) [PMID 12777385]; RPL39 (CORUM) [PMID 12777385]; RPL4 (CORUM) [PMID 12777385]; RPL5 (CORUM) [PMID 12777385]; RPL6 (CORUM) [PMID 12777385]; RPL7 (CORUM) [PMID 12777385]; RPL7A (CORUM) [PMID 12777385]; RPL8 (CORUM) [PMID 12777385]; RPL9 (CORUM) [PMID 12777385]; RPL9P7 (CORUM) [PMID 12777385]; RPL9P8 (CORUM) [PMID 12777385]; RPLP0 (CORUM) [PMID 12777385]; RPLP1 (CORUM) [PMID 12777385]; RPLP2 (CORUM) [PMID 12777385]; RPS11 (CORUM) [PMID 12777385]; RPS12 (CORUM) [PMID 12777385].
GNL3 is in a complex with RPS13 (CORUM) [PMID 12777385]; RPS14 (CORUM) [PMID 12777385]; RPS15 (CORUM) [PMID 12777385]; RPS15A (CORUM) [PMID 12777385]; RPS16 (CORUM) [PMID 12777385]; RPS17 (CORUM) [PMID 12777385]; RPS18 (CORUM) [PMID 12777385]; RPS2 (CORUM) [PMID 12777385]; RPS23 (CORUM) [PMID 12777385]; RPS24 (CORUM) [PMID 12777385]; RPS29 (CORUM) [PMID 12777385]; RPS3A (CORUM) [PMID 12777385]; RPS6 (CORUM) [PMID 12777385]; RPS7 (CORUM) [PMID 12777385]; RPS8 (CORUM) [PMID 12777385]; RPS9 (CORUM) [PMID 12777385]; RSL1D1 (CORUM) [PMID 12777385]; SCYL2 (CORUM) [PMID 12777385]; SLC25A5 (CORUM) [PMID 12777385]; SNU13 (CORUM) [PMID 12777385]; SRP14 (CORUM) [PMID 12777385]; SRPK1 (CORUM) [PMID 12777385]; TCOF1 (CORUM) [PMID 12777385]; TOP1 (CORUM) [PMID 12777385]; TUBA1A (CORUM) [PMID 12777385].
GNL3 is in a complex with TUBB1 (CORUM) [PMID 12777385]; TUFM (CORUM) [PMID 12777385]; U2AF1 (CORUM) [PMID 12777385]; U2AF2 (CORUM) [PMID 12777385]; YBX1 (CORUM) [PMID 12777385].